Organism: Candida albicans SC5314
Source: Candida Genome Database phenotype annotations

Genes whose perturbation gives this phenotype (10):
- BNI4 (Bni4p): null, homozygous diploid, classical genetics, decreased cell wall chitin PMID:15470104
- CHS2 (chitin synthase I): null, homozygous diploid, classical genetics, in germ tubes PMID:8016141
- CHS3 (chitin synthase): null, homozygous diploid, classical genetics, in both yeast-form and hyphal cells PMID:8636047
- CHS7 (Chs7p): null, heterozygous diploid, classical genetics, slight reduction in chitin content of yeast-form cells PMID:16079341
- DSE1 (Dse1p): null, heterozygous diploid, classical genetics, mutant chitin content was 84% that of the wild type PMID:21760783
- MID1 (Mid1p): null, homozygous diploid, classical genetics PMID:18765290
- PGA1 (Pga1p): null, homozygous diploid, classical genetics PMID:20406396; null, heterozygous diploid, classical genetics, chitin levels are intermediate between wild-type and the homozygous null mutant PMID:20406396
- PGA31 (Pga31p): null, homozygous diploid, classical genetics PMID:18765290
- PHO84 (phosphate transporter): null, homozygous diploid, classical genetics PMID:32184254
- UBI4 (ubiquitin): overexpression, homozygous diploid, classical genetics, reduced chitin deposition and defective cell separation PMID:40397362

Phenotype: chitin deposition: decreased
The pattern of chitin deposition in the cell wall.
